# KCNB1

Organism: Homo sapiens
Source: miEAA, NPInter mature

microRNAs (39):
hsa-miR-942-5p hsa-miR-543 hsa-miR-570-3p hsa-miR-181c-3p hsa-miR-590-3p hsa-miR-384 hsa-miR-196a-3p hsa-miR-552-3p hsa-miR-4257 hsa-miR-665 hsa-miR-24-2-5p hsa-miR-1226-3p hsa-miR-656-3p hsa-miR-622 hsa-miR-181b-5p hsa-miR-1305 hsa-miR-140-3p hsa-miR-3064-5p hsa-miR-374a-3p hsa-miR-5195-3p hsa-miR-181d-5p hsa-miR-612 hsa-miR-202-3p hsa-miR-1184 hsa-miR-4262
hsa-miR-338-3p hsa-miR-145-3p hsa-miR-181a-3p hsa-miR-1285-3p hsa-miR-21-3p hsa-miR-497-3p hsa-miR-6504-5p hsa-miR-214-3p hsa-miR-137-3p hsa-miR-130b-3p hsa-miR-502-3p hsa-miR-608 hsa-miR-944 hsa-miR-761
